normal mitotic cohesin unloading
Schizosaccharomyces pombe, PomBase single-locus phenotype annotations

A cell phenotype observed in the vegetative growth phase of the life cycle in which cohesin unloading is normal (i.e. indistinguishable from wild type). Cohesin unloading is the topological unlinking of a cohesin ring complex from chromatin, which negatively regulates sister chromatid cohesion.

Identifier: FYPO:0006256
Synonyms: normal cohesin unloading during mitotic cell cycle; normal cohesin unloading during vegetative growth
Parent terms: is a normal cellular process during vegetative growth

Genes whose perturbation gives this phenotype (1):
- dcn1 (neddylation protein Dcn1): dcn1+ (wild_type, Overexpression, microscopy) PMID:28455357
